Organism: Homo sapiens
Source: Gene Ontology annotations
Aspect: biological process
Evidence codes: IBA biological aspect of ancestor; IDA direct assay; IEA electronic annotation; ISS sequence or structural similarity

Genes annotated directly (9):
- MCOLN1 (mucolipin TRP cation channel 1): involved in, ISS; IEA
- GPLD1 (glycosylphosphatidylinositol specific phospholipase D1): involved in, IDA PMID:17761367
- ASIC1 (acid sensing ion channel subunit 1): involved in, IDA PMID:22760635
- KCNK18 (potassium two pore domain channel subfamily K member 18): involved in, IDA PMID:12754259
- GJA1 (gap junction protein alpha 1): involved in, IEA
- PKD2L1 (polycystin 2 like 1, transient receptor potential cation channel): involved in, IEA
- HVCN1 (hydrogen voltage gated channel 1): involved in, IDA PMID:22020278
- HYAL1 (hyaluronidase 1): involved in, IDA PMID:19478093
- GPR68 (G protein-coupled receptor 68): involved in, IBA

Further genes annotated to more specific terms (22):
SCNN1B, SCNN1A, CHP1, ICMT, PKD1L3, KCNK1, GNAQ, RAB11FIP5, SLC9A1, KCNK3, GPR65, RAB11B, KCNK4, INSRR, ASIC2, SCNN1D, KCNK9, GNAS, GPR4, KCNK15, SCNN1G, TRPV1

GO term: cellular response to pH
Any process that results in a change in state or activity of a cell (in terms of movement, secretion, enzyme production, gene expression, etc.) as a result of a pH stimulus. pH is a measure of the acidity or basicity of an aqueous solution.
Identifier: GO:0071467
Parent terms: is a response to pH; is a cellular response to abiotic stimulus
Child terms with annotated genes: cellular response to acidic pH (22); cellular response to alkaline pH (3)
